ZNF321P
Homo sapiens, miEAA, miRTarBase mature

microRNAs (37):
- hsa-miR-122-5p
- hsa-miR-125a-3p
- hsa-miR-143-5p
- hsa-miR-212-5p
- hsa-miR-342-5p
- hsa-miR-3622b-5p
- hsa-miR-371a-5p
- hsa-miR-371b-5p
- hsa-miR-372-5p
- hsa-miR-373-5p
- hsa-miR-378a-5p
- hsa-miR-3934-5p
- hsa-miR-4258
- hsa-miR-4505
- hsa-miR-4651
- hsa-miR-4664-5p
- hsa-miR-4731-5p
- hsa-miR-4777-3p
- hsa-miR-5693
- hsa-miR-5787
- hsa-miR-608
- hsa-miR-616-5p
- hsa-miR-617
- hsa-miR-640
- hsa-miR-6499-3p
- hsa-miR-6505-3p
- hsa-miR-6737-5p
- hsa-miR-6747-5p
- hsa-miR-6776-5p
- hsa-miR-6790-3p
- hsa-miR-6812-5p
- hsa-miR-6819-5p
- hsa-miR-6821-3p
- hsa-miR-7106-3p
- hsa-miR-7108-3p
- hsa-miR-7155-5p
- hsa-miR-764
